# siRNA transcription

Organism: Arabidopsis thaliana
Source: Gene Ontology annotations
Aspect: biological process
Evidence codes: IDA direct assay; IMP mutant phenotype

The transcription of a small interfering RNA from an RNA template.

Genes annotated directly (2):
- CHR40 (chromatin remodeling 40): acts upstream of or within, IMP PMID:29736015
- RDR2 (RNA-dependent RNA polymerase 2): involved in, IDA PMID:34903670; IDA PMID:34941388

Identifier: GO:0140745
Parent terms: is a RNA-templated transcription
